# Creutzfeldt-Jakob disease

Organism: Homo sapiens
Source: Alliance of Genome Resources disease annotations
Evidence codes: IAGP association of genotype and phenotype; IDA direct assay; IEA electronic annotation; IEP expression pattern

A rare transmissible encephalopathy most prevalent between the ages of 50 and 70 years. Affected individuals may present with sleep disturbances, personality changes, ATAXIA; APHASIA, visual loss, weakness, muscle atrophy, MYOCLONUS, progressive dementia, and death within one year of disease onset. A familial form exhibiting autosomal dominant inheritance and a new variant CJD (potentially associated with ENCEPHALOPATHY, BOVINE SPONGIFORM) have been described. Pathological features include prominent cerebellar and cerebral cortical spongiform degeneration and the presence of PRIONS. (From N Engl J Med, 1998 Dec 31;339(27))

Associated genes (15):
- SNCA (synuclein alpha): marker, IEP PMID:18625222
- SERPINA3 (serpin family A member 3): marker, IEP PMID:29142239
- NEFL (neurofilament light chain): marker, IEP PMID:29391125; IEP PMID:31541342; IEP PMID:29368621; 2 more
- STX1A (syntaxin 1A): implicated, IDA PMID:10842016
- PTGS1 (prostaglandin-endoperoxide synthase 1): marker, IEP PMID:12663931
- GALC (galactosylceramidase): marker, IEP PMID:30009661
- S100B (S100 calcium binding protein B): marker, IEP PMID:20855493; IEP PMID:27929120
- GUCY1B1 (guanylate cyclase 1 soluble subunit beta 1): marker, IEP PMID:15571982
- YWHAG (tyrosine 3-monooxygenase/tryptophan 5-monooxygenase activation protein gamma): marker, IEP PMID:27929120; IEP PMID:30309804; IEP PMID:31541342
- PTGS2 (prostaglandin-endoperoxide synthase 2): marker, IEP PMID:12663931
- MAPT (microtubule associated protein tau): marker, IEP PMID:29368621; IEP PMID:31541342; IEP PMID:27929120; 1 more
- HLA-DQB1 (major histocompatibility complex, class II, DQ beta 1): implicated, IAGP
- NEFH (neurofilament heavy chain): marker, IEP PMID:27929120
- PRNP (prion protein (Kanno blood group)): implicated via orthology, IEA based on Prnp (Mmu) | implicated, IAGP PMID:1684755; IAGP; IAGP PMID:27251902
- EIF2AK2 (eukaryotic translation initiation factor 2 alpha kinase 2): implicated, IDA PMID:19151623

Identifier: DOID:11949
Synonyms: CJD; Creutzfeldt Jacob Disease; Creutzfeldt Jacob syndrome; Creutzfeldt-Jakob syndrome; familial Creutzfeldt Jakob disease; familial Creutzfeldt-Jakob diseases
Parent terms: is a dementia; is a prion disease
